Organism: Homo sapiens
Source: CellMarker 2.0
Tissue: Lung
Condition: normal

Marker genes (6):
- IL10 (interleukin 10): reported as IL-10; experiment (PMID 30784054)
- EGFR-TKI: experiment (PMID 30784054)
- CCL-2: experiment (PMID 30784054)
- MHC-I/β2: experiment (PMID 31333652)
- ppCT16-25: experiment (PMID 31333652)
- PDCD1 (programmed cell death 1): reported as PD-1; experiment (PMID 31333652)

Cell type: T helper 2(Th2) cell, Lung
Cell Ontology: CL:0000546
Papers: EGFR-targeted therapy alters the tumor microenvironment in EGFR-driven lung tumors: Implications for combination therapies. International journal of cancer 2019 (PMID 30784054) | Recent Advances in Lung Cancer Immunotherapy: Input of T-Cell Epitopes Associated With Impaired Peptide Processing. Frontiers in immunology 2019 (PMID 31333652)
